Set: purine ribonucleoside triphosphate binding (GO:0035639)
Species: Drosophila melanogaster
Database: FlyEnrichr library GO Molecular Function 2018
Set type: genes annotated to a Gene Ontology molecular function

Genes (93):
Arl1, RhoU, Ns3, RecQ5, ck, alphaTub85E, RhoBTB, CG17819, Rab26, Arl5, eRF3, RecQ4, betaTub60D, trc, Arl8, kappaB-Ras, Msh6, Hsc70-1, Arl6, Blm, Torsin, Hsp70Ba, Cdc42, Arl2, Arf6,
Rgk3, betaTub56D, Ran, Ttd14, Rho1, CysRS-m, Rac2, pix, ClpX, Tsr1, didum, gammaTub37C, CG7728, Gprk1, CG7794, betaTub97EF, Drak, Iswi, Sps2, Arf4, gammaTub23C, Miro, atl, Arl4, Hsc70-4,
Hsp68, l(1)G0196, Rac1, betaTub65B, alphaTub84D, r, RhoL, Pu, alphaTub84B, awd, Ns1, Arf1, alphaTub67C, 128up, Haspin, Hsp70Aa, Septin1, CG42541, Hsc70-3, Hsp70Bbb, CysRS, mbt, chb, Galphao, Rgk2,
spel1, Hsc70-2, Hsc70-5, betaTub85D, Hsp70Bb, Rgk1, Hsp70Ab, SerRS, Sar1, CG9961, Hsp70Bc, Dark, Pgk, Rtel1, Mtl, dnd, Dyrk2, pnut
